Compound: PD230698
Species: Homo sapiens
Database: Probes & Drugs

Targets (7):
- KMT2A (lysine methyltransferase 2A): biochemical pActivity 4.85
- LEF: biochemical pActivity 5.5
- MAPT (microtubule associated protein tau): biochemical pActivity 4.8
- MEN1 (menin 1): biochemical pActivity 4.85
- POLB (DNA polymerase beta): biochemical pActivity 4.05
- RORC (RAR related orphan receptor C): biochemical pActivity 4.9
- TGR: biochemical pActivity 4.3
